Organism: Homo sapiens
Source: Alliance of Genome Resources disease annotations
Evidence codes: IAGP association of genotype and phenotype; IEA electronic annotation; IEP expression pattern

Associated genes (2):
- CD36 (CD36 molecule (CD36 blood group)): implicated via orthology, IEA based on Cd36 (Mmu) | implicated, IAGP
- SERPINE1 (serpin family E member 1): marker, IEP PMID:18820218

Disease: platelet-type bleeding disorder 10
A blood platelet disease characterized by autosomal recessive inheritance of variable bleeding tendency, thrombocytopenia, giant platelets, and prolonged bleeding times that has material basis in homozygous or compound heterozygous mutation in the CD36 antigen gene on chromosome 7q21.
Identifier: DOID:0111046
Synonyms: BDPLT10; CD36 Deficiency; platelet glycoprotein IV deficiency
Parent terms: is a autosomal recessive disease; is a blood platelet disease; is a Inherited Blood Coagulation Disease
